hsa-miR-654-5p
Homo sapiens, DIANA-TarBase v9

Targets supported by HITS-CLIP (151):
ABCF1, ABI3BP, ACTN1, ADAM17, ADNP2, AFAP1, ANAPC4, ANKHD1, ANKHD1-EIF4EBP3, ANTXR2, AP3M1, ARHGAP23, ARHGAP32, ARID1B, ARL8A, ASS1, ATOSA, BACH2, BAX, BAZ1A, BAZ2B, BEX1, C1orf21, CAPN15, CCNI,
CD248, CDC37, CDK16, CDKAL1, CEBPD, CHD8, CHERP, CLASP1, COL6A2, COPG2, COPS8, CSNK1E, DCN, DDX17, DDX24, DST, DYNC1H1, ECPAS, EEF1A1, EGFR, ELOB, ENSG00000262526, ENSG00000267303, EPG5, FAM13B,
FAT1, FBL, FCRL1, FKBP1A, FLVCR1, FN1, FOSL2, FOXK2, FSTL1, GABARAP, GNAS, GPR161, GTF3C1, H2BC11, H2BC7, H3C1, H3C13, H4C2, HDAC7, HDLBP, HIF1A, HSD17B10, HSP90AA1, IARS1, IDH1,
IER3, IGFBP5, IGFBPL1, IQGAP1, KBTBD2, KDM3B, KIF2A, KLHDC8B, KLHL18, KLHL8, LIMCH1, MAPK1, MARCHF7, MARS1, MAT2A, MGLL, MRC2, MT-ND4, MYH9, MYL9, MYO5B, NBR1, NCALD, NFE2L1, NFIX,
NOP10, NPRL3, NRDC, PABPC1, PDCD11, PHLDB2, PKM, PLAT, PPP1R7, PRRC2A, PRRC2C, PSAP, PSMD7, PWWP3A, RAD21, RAVER1, RGMB, RHOC, RNF213, RPL37, RPLP0, SAP130, SARS1, SDC3, SERPINE1,
SGK1, SLC26A11, SLIT1, SLIT2, SMG1, SNRNP200, SNRPC, SORBS1, SPARC, SPTBN1, SRP72, STAT1, TBC1D20, TPTEP2-CSNK1E, TRAM1L1, TSC22D3, TUBB4B, U2AF2, USP10, USP24, USP37, VCP, YAP1, ZC3H13, ZC3H15,
ZFX
